Organism: Sus scrofa
Source: Gene Ontology annotations
Aspect: biological process
Evidence codes: IBA biological aspect of ancestor; IDA direct assay; IEA electronic annotation; ISS sequence or structural similarity

Genes annotated directly (5):
- STAT5B (signal transducer and activator of transcription 5B): involved in, IBA
- GH1 (growth hormone 1): involved in, IDA PMID:8702683
- STAT3 (signal transducer and activator of transcription 3): involved in, ISS; IBA
- GHR: involved in, IDA PMID:8702683
- JAK2 (Janus kinase 2): involved in, ISS; IBA; IEA

Genes annotated directly: involved in, IBA; IEA (4):
- JAK1 (Janus kinase 1)
- JAK3 (Janus kinase 3)
- STAT5A (signal transducer and activator of transcription 5A)
- TYK2 (tyrosine kinase 2)

GO term: growth hormone receptor signaling pathway via JAK-STAT
The process in which STAT proteins (Signal Transducers and Activators of Transcription) are activated by members of the JAK (janus activated kinase) family of tyrosine kinases, following the binding of physiological ligands to the growth hormone receptor. Once activated, STATs dimerize and translocate to the nucleus and modulate the expression of target genes.
Identifier: GO:0060397
Synonyms: JAK-STAT cascade involved in growth hormone signalling pathway
Parent terms: is a growth hormone receptor signaling pathway
